protein targeting to vacuole
Arabidopsis thaliana, Gene Ontology annotations

The process of directing proteins towards the vacuole, usually using signals contained within the protein.

Identifier: GO:0006623
Synonyms: protein vacuolar targeting; protein-vacuolar targeting; protein-vacuole targeting; vacuolar protein sorting
Parent terms: is a protein targeting; is a intracellular protein transport; is a vacuolar transport; is a protein localization to vacuole; is a establishment of protein localization to vacuole
Child terms with annotated genes: protein targeting to vacuole involved in autophagy (3)
Aspect: biological process
Evidence codes: IBA biological aspect of ancestor; IDA direct assay; IEA electronic annotation; IGI genetic interaction; IMP mutant phenotype; TAS traceable author statement

Genes annotated directly (28):
- AT2G28390 (SAND family protein): involved in, IEA
- CHX17 (cation/H+ exchanger 17): acts upstream of or within, IMP PMID:21795714
- VSR6 (VACUOLAR SORTING RECEPTOR 6): acts upstream of or within, TAS PMID:10871276 | involved in, IBA; IEA
- VSR7 (VACUOLAR SORTING RECEPTOR 7): acts upstream of or within, TAS PMID:10871276 | involved in, IBA; IEA
- VTI1B (Vesicle transport v-SNARE family protein): acts upstream of or within, IMP PMID:17360696
- AT5G11710 (ENTH/VHS family protein): acts upstream of or within, IMP PMID:16905657
- AT2G32760 (UV radiation resistance-associated protein): acts upstream of or within, IMP PMID:29184027
- SNX1 (sorting nexin 1): acts upstream of or within, IMP PMID:19004783
- SETH5 (transducin family protein / WD-40 repeat family protein): involved in, IEA
- VSR1 (vacuolar sorting receptor homolog 1): acts upstream of or within, TAS PMID:10871276; IMP PMID:17293568; IGI with VSR4 PMID:20807215 | involved in, IDA PMID:34983843; IBA; IEA
- SGR4 (Vesicle transport v-SNARE family protein): acts upstream of or within, IMP PMID:17360696
- MAG1 (Calcineurin-like metallo-phosphoesterase superfamily protein): acts upstream of or within, IMP PMID:19004783
- SRC2 (soybean gene regulated by cold-2): acts upstream of or within, TAS PMID:16227454
- AT5G18525 (protein serine/threonine kinase): acts upstream of or within, IMP PMID:25618824
- MAG2 (RINT-1 / TIP-1 family): acts upstream of or within, IMP PMID:17194767
- VSR3 (vacuolar sorting receptor 3): acts upstream of or within, TAS PMID:10561538; IMP PMID:20807215 | involved in, IBA; IEA
- TNO1 (TGN-related, localized SYP41 interacting protein): involved in, IMP PMID:21521696
- SYP21 (syntaxin of plants 21): acts upstream of or within, IDA PMID:17662029
- GRV2 (DNAJ heat shock N-terminal domain-containing protein): acts upstream of or within, IMP PMID:17293568 | involved in, IMP PMID:17259264
- AT4G35870 (early-responsive to dehydration stress protein (ERD4)): acts upstream of or within, IMP PMID:17293568
- CHX20 (cation/H+ exchanger 20): acts upstream of or within, IMP PMID:21795714
- VSR4 (vacuolar sorting receptor 4): acts upstream of or within, TAS PMID:10871276; IGI with VSR1 PMID:20807215 | involved in, IBA; IEA
- VSR5 (VACUOLAR SORTING RECEPTOR 5): acts upstream of or within, TAS PMID:10561538 | involved in, IBA; IEA
- VSR2 (VACUOLAR SORTING RECEPTOR 2): acts upstream of or within, TAS PMID:10871276 | involved in, IBA; IEA
- VPS41 (vacuolar protein sorting 41): acts upstream of or within, TAS PMID:19884248 | involved in, IEA
- TFL1 (PEBP (phosphatidylethanolamine-binding protein) family protein): acts upstream of or within, IMP PMID:18003908
- VAMP727 (vesicle-associated membrane protein 727): acts upstream of or within, IMP PMID:18984676 | involved in, IBA
- ATG6 (AUTOPHAGY 6): involved in, IGI with UniProtKB:Q02948 PMID:17259285

Genes annotated directly: involved in, IBA (4):
AT2G36680, VPS37-1, delta-ADR, VPS15

Further genes annotated to more specific terms (3):
ATI1 NBR1 ATI2
